# PMC10959754__F4

Organism: Homo sapiens
Source: Harmonizome dataset PFOCR Pathway Figure Associations 2024
Set type: pathway
Association: protein-pathway associations extracted from figures in published literature
Measurement: association by literature curation

Ubiquitination in TNF signaling (Pathway Figure Optical Character Recognition, )

Genes (14):
- CYLD (CYLD lysine 63 deubiquitinase)
- FADD (Fas associated via death domain)
- IK (IK cytokine)
- MLKL (mixed lineage kinase domain like pseudokinase)
- OTULIN (OTU deubiquitinase with linear linkage specificity)
- RIPK1 (receptor interacting serine/threonine kinase 1)
- RIPK3 (receptor interacting serine/threonine kinase 3)
- SHARPIN (SHANK associated RH domain interactor)
- SPATA2 (spermatogenesis associated 2)
- TAB2 (TGF-beta activated kinase 1 (MAP3K7) binding protein 2)
- TAB3 (TGF-beta activated kinase 1 (MAP3K7) binding protein 3)
- TNF (tumor necrosis factor)
- TRADD (TNFRSF1A associated via death domain)
- TRAF2 (TNF receptor associated factor 2)

Study: PMC10959754
Link: https://pfocr.wikipathways.org/figures/PMC10959754__F4.html
